# doxorubicin

Organism: Homo sapiens
Source: Harmonizome dataset Phosphosite Textmining Biological Term Annotations
Set type: biological term
Association: protein-biological term associations by occurrence of biological term in abstracts of publications describing phosphosite on protein
Measurement: association by text-mining

An anthracycline antibiotic that has formula C27H29NO11. (Chemical Entities of Biological Interest Ontology, CHEBI_28748)

Genes (57):
- AATF (apoptosis antagonizing transcription factor)
- ABCC1 (ATP binding cassette subfamily C member 1 (ABCC1 blood group))
- AKT1 (AKT serine/threonine kinase 1)
- ATM (ATM serine/threonine kinase)
- ATR (ATR checkpoint kinase)
- BCL2 (BCL2 apoptosis regulator)
- BIRC5 (baculoviral IAP repeat containing 5)
- CDC25C (cell division cycle 25C)
- CDK1 (cyclin dependent kinase 1)
- CHEK1 (checkpoint kinase 1)
- CHEK2 (checkpoint kinase 2)
- DYRK2 (dual specificity tyrosine phosphorylation regulated kinase 2)
- E2F1 (E2F transcription factor 1)
- E2F3 (E2F transcription factor 3)
- EIF2S1 (eukaryotic translation initiation factor 2 subunit alpha)
- FOXO3 (forkhead box O3)
- GJA1 (gap junction protein alpha 1)
- GRK2 (G protein-coupled receptor kinase 2)
- H2AX (H2A.X variant histone)
- H3C1 (H3 clustered histone 1)
- HSPB1 (heat shock protein family B (small) member 1)
- JUN (Jun proto-oncogene, AP-1 transcription factor subunit)
- KAT7 (lysine acetyltransferase 7)
- MAP2K4 (mitogen-activated protein kinase kinase 4)
- MAPK1 (mitogen-activated protein kinase 1)
- MAPK14 (mitogen-activated protein kinase 14)
- MAPK3 (mitogen-activated protein kinase 3)
- MAPK8 (mitogen-activated protein kinase 8)
- MAPK9 (mitogen-activated protein kinase 9)
- MAPKAPK2 (MAPK activated protein kinase 2)
- MDM2 (MDM2 proto-oncogene)
- MLH1 (mutL homolog 1)
- MTOR (mechanistic target of rapamycin kinase)
- NFE2L2 (NFE2 like bZIP transcription factor 2)
- NFKBIA (NFKB inhibitor alpha)
- PARN (poly(A)-specific ribonuclease)
- PDPK1 (3-phosphoinositide dependent protein kinase 1)
- PLK1 (polo like kinase 1)
- PLSCR3 (phospholipid scramblase 3)
- PTEN (phosphatase and tensin homolog)
- PTK2 (protein tyrosine kinase 2)
- RAD9A (RAD9 checkpoint clamp component A)
- RALBP1 (ralA binding protein 1)
- RB1 (RB transcriptional corepressor 1)
- RPS6 (ribosomal protein S6)
- RPS6KB1 (ribosomal protein S6 kinase B1)
- SLC2A1 (solute carrier family 2 member 1)
- SMC1A (structural maintenance of chromosomes 1A)
- SRC (SRC proto-oncogene, non-receptor tyrosine kinase)
- SSTR2 (somatostatin receptor 2)
- STAT1 (signal transducer and activator of transcription 1)
- STAT3 (signal transducer and activator of transcription 3)
- TOP2A (DNA topoisomerase II alpha)
- TP53 (tumor protein p53)
- TP63 (tumor protein p63)
- TRIM28 (tripartite motif containing 28)
- TWIST1 (twist family bHLH transcription factor 1)
